Organism: Aspergillus nidulans FGSC A4
Source: Gene Ontology annotations
Aspect: molecular function
Evidence codes: IDA direct assay; IEA electronic annotation

Genes annotated directly (1):
- xgcA: enables, IDA PMID:16214120; IDA PMID:16844780; IEA

GO term: oligoxyloglucan reducing-end-specific cellobiohydrolase activity
Catalysis of the hydrolysis of cellobiose from the reducing end of xyloglucans consisting of a beta-(1->4) linked glucan carrying alpha-D-xylosyl groups on O-6 of the glucose residues. To be a substrate, the first residue must be unsubstituted, the second residue may bear a xylosyl group, whether further glycosylated or not, and the third residue, which becomes the new terminus by the action of the enzyme, is preferably xylosylated, but this xylose residue must not be further substituted.
Identifier: GO:0033945
Parent terms: is a hydrolase activity, hydrolyzing O-glycosyl compounds
